Gene list: hsa-miR-4456
Species: Homo sapiens
Database: Harmonizome dataset TargetScan Predicted Nonconserved microRNA Targets
Link: http://www.targetscan.org/cgi-bin/targetscan/vert_70/targetscan.cgi?mirg=hsa-miR-4456
Set type: microRNA
Association: target gene-microRNA associations predicted using nonconserved miRNA seed sequences
Measurement: association by computational motif search

Genes (456):
LANCL2, SNIP1, GATAD2A, FIBP, SSBP3, GBE1, FAM241A, LMO4, ATP8A2, SPRR3, CNTNAP3, GP9, STX17, IGF2BP2, ZNF266, S100A7, CD164, TRIM44, DMKN, BLOC1S5, ZNF124, PRAMEF14, CCDC170, RFLNB, VTCN1,
TMEM39B, LYPLA1, HOOK3, TRMT44, TMEM134, LOC400736, SNX25, ZMAT4, MRPL3, CD40, PDIA3, FSHB, RUVBL2, PPIAL4E, ZFPL1, SLC7A14, SLC22A6, HADHB, ZFP82, C2CD2, SLC25A25, HSPA12A, SLC16A12, PRMT3, GPATCH2L,
PI4KB, CCL3, PPIAL4C, TMEM11, C19orf38, ELP3, PPIAL4F, NACC1, CAVIN4, SRRD, HIP1, GYPC, SYNJ2, INSM2, TMEM92, PPIAL4A, B4GALNT3, PPIAL4D, CCL3L3, HSPD1, PPIAL4G, CCL3L1, ADGRF3, RGS20, B4GALT4,
GJD3, MBL2, MYO18A, KLHL20, CLIC4, IL10RB, BPIFA2, FAM170B, SPATA33, GABRE, NTRK3, SNTB1, ERC1, FGFR1OP2, MED26, GSG1L, FOXP4, HDIP1, RABL2A, GPX5, RABL2B, USP8, ZNF839, SEMA5A, ZDHHC21,
S100A7A, ITSN2, EPN3, KDM5B, EXOC7, FOXRED2, NAV3, NODAL, ST6GALNAC5, BNIP3L, THAP7, VAT1, NOTCH4, ALDH3B2, JRK, SLC25A19, ACE, BRD8, CNTNAP3B, CACNA1C, GPR176, MORN5, CHM, OBP2B, HOMER2,
RUNX1, OBP2A, SLC13A4, DMTF1, PRSS27, PIN4, FAM227A, MYO7B, SPRR1B, SLC44A2, EYA1, SMURF1, SEMA6A, ZNF461, GPR156, AP1M1, LIMK1, GNL1, TBC1D25, BTN2A2, MTUS2, CDKN3, SLC35A4, GPN2, SPOUT1,
SLC31A2, BZW1, PABIR2, GPC6, TACR2, TCTN3, KRT32, S100A14, LY86, POLD3, SGCB, SNX19, POLR1G, FOXN4, TXLNA, NUAK2, FLYWCH1, TTC3, OGFR, HECTD4, RIPK2, RAPGEF5, OTUD6A, ZFP41, NCOA7,
SUV39H2, BTN2A1, DNAJC16, CALB1, MAN1A1, EDA2R, PPL, PPDPF, NCKAP5, HS3ST4, DES, PARG, GSK3B, ALG13, CTNS, PUS1, LINC02902, LY6G5C, ATP5F1D, SLC26A9, SLC22A8, RPS6KL1, IFRD2, SLC28A1, IVNS1ABP,
WDR38, KRT79, ARPP21, PRKCD, ZNF609, ASB5, ARMC7, PRPF40A, PLEKHM1, RHEX, OSCAR, C1QC, PRELP, DGKD, SKIL, EIF5B, RSPO1, PPM1E, DHX36, NOX3, PDE4D, RSPO2, DOCK8, LRRC55, FNTB,
TLE4, ARNT2, ELMO1, STK10, MAT2A, RALGPS1, PYGB, C1orf74, FYB1, NAGPA, NRSN1, PLA2G4E, CSDC2, ATG7, CSF1, PRRX2, PPP1CC, CLCN6, MVB12B, MS4A2, CHURC1-FNTB, FAM13B, CC2D1B, COL14A1, FZR1,
C11orf16, SINHCAF, ACTR8, XKR4, SPDYE6, SLC6A15, ITGA3, GRHL1, CKM, CACNA1A, CAPN7, FMOD, SLC9A1, FIZ1, MYCBP, KHDRBS3, CRYAB, DNM3, MAPDA, PTPRF, RNF212, DNAJC6, ELMO2, CWC25, CFTR,
MACC1, TNFAIP8, SMYD5, DBF4, SNAPC5, KLHL7, STX8, TRAPPC2, STIM1, TDP1, MAPKAPK2, EMP1, RGPD3, CD2BP2, EFCC1, FLRT2, IL4R, ESRP1, GCH1, CEP44, TBX22, PDE2A, ZBED2, RGPD5, LCMT1,
RFX2, TXNRD1, FBXO21, TP53INP2, DAW1, SF3A1, ZNF746, ZNF20, VCF1, ZFYVE27, COL23A1, RND2, LZTS1, EPB41L4A, RGPD6, LRRC41, CDKN2B, RGPD8, WLS, EDC3, TESK2, TTLL5, GCC2, SLC24A2, LRRC8A,
UHRF1, IBA57, DYRK4, ZFHX2, C15orf32, GPR171, JAK2, NFS1, HAL, ASIC1, OPA3, DDIT4L, WWC1, KRT86, DLX4, ZNF354C, RPTOR, GANAB, STMN2, RGPD4, TMEM63C, COA4, MMAB, NUDT5, CNR1,
DYNLT1, CHST15, TRAK2, EPHB2, MC2R, LPGAT1, PARP9, MAP6D1, CACYBP, PLEKHG1, SRD5A2, SBSPON, CABYR, GFER, KDR, LHFPL5, VSTM4, HEY2, ABCB8, ADGRA2, UBQLN4, PCK2, LRP1, ZFP2, CACNG2,
STX12, TFB1M, BSDC1, LCORL, STK33, TBXT, LDOC1, FBXL18, RRP15, PKP2, ST3GAL1, SYNPO2L, COL26A1, TP53TG3B, TP53TG3C, LILRB5, DEF6, GALNT10, IRF2BP2, SECISBP2L, XPO7, GSE1, MYOZ1, CBFB, TAFAZZIN,
TBC1D28, RBM23, RAPH1, RNF8, SLC37A1, STX16, UIMC1, BTG1, RAB3A, TEX28, SYNGAP1, BRIX1, LAMB4, UPF2, SLC35D4, FUT7, ABCC5, NR4A3, BLMH, TRAF4, ERCC2, ARHGAP10, SLC47A1, CACNA1I, KIF1A,
GNB1, GJA3, RNF185, KANSL1, COQ10A, EREG, IL6R, SLC5A3, ROM1, ITM2C, PAFAH2, GSDME, NWD1, PIP4K2C, ZPLD1, EP300, SLAMF1, MAPK4, UQCC3, ATCAY, ODF2, VTI1A, KRTAP10-11, RPS6KA6, HTR4,
ITGA9, UBE2Q1, MYH15, SCNN1G, HID1, RPAP2
